commissural neuron axon guidance (GO:0071679)
Homo sapiens, miEAA, GO Annotations indirect mature

microRNAs (311):
hsa-miR-34a-5p, hsa-miR-296-5p, hsa-miR-33a-3p, hsa-miR-466, hsa-miR-6785-5p, hsa-miR-410-3p, hsa-miR-454-3p, hsa-miR-302e, hsa-miR-4650-3p, hsa-miR-8066, hsa-miR-548c-3p, hsa-miR-6748-5p, hsa-miR-145-5p, hsa-miR-3912-5p, hsa-miR-4497, hsa-miR-3665, hsa-miR-4719, hsa-miR-374b-3p, hsa-miR-1468-3p, hsa-miR-590-3p, hsa-miR-4803, hsa-miR-369-3p, hsa-miR-646, hsa-miR-519c-3p, hsa-miR-495-3p,
hsa-miR-429, hsa-miR-626, hsa-miR-4538, hsa-miR-4775, hsa-miR-338-5p, hsa-miR-4453, hsa-miR-4517, hsa-miR-339-5p, hsa-miR-122-5p, hsa-miR-210-3p, hsa-miR-370-3p, hsa-miR-654-5p, hsa-miR-1295b-5p, hsa-miR-326, hsa-miR-302c-3p, hsa-miR-5011-5p, hsa-miR-361-5p, hsa-miR-374b-5p, hsa-miR-301a-3p, hsa-miR-718, hsa-miR-512-3p, hsa-miR-205-3p, hsa-miR-4524a-5p, hsa-miR-302b-3p, hsa-miR-125b-5p,
hsa-miR-548aw, hsa-miR-5692b, hsa-miR-126-3p, hsa-miR-195-5p, hsa-miR-4263, hsa-miR-301b-3p, hsa-miR-6778-5p, hsa-miR-125a-5p, hsa-miR-107, hsa-miR-7-5p, hsa-miR-297, hsa-miR-1273h-5p, hsa-miR-181a-5p, hsa-miR-101-5p, hsa-miR-378a-3p, hsa-miR-140-3p, hsa-miR-148a-3p, hsa-miR-3689c, hsa-miR-205-5p, hsa-miR-130b-3p, hsa-miR-4672, hsa-miR-124-3p, hsa-miR-6757-3p, hsa-miR-605-3p, hsa-miR-92a-2-5p,
hsa-miR-362-3p, hsa-miR-6797-5p, hsa-miR-140-5p, hsa-miR-6748-3p, hsa-miR-17-5p, hsa-miR-153-3p, hsa-miR-30a-5p, hsa-miR-2116-3p, hsa-miR-8485, hsa-miR-520e-3p, hsa-miR-520b-3p, hsa-miR-208a-5p, hsa-miR-3163, hsa-miR-29b-3p, hsa-miR-7150, hsa-miR-568, hsa-miR-576-5p, hsa-miR-133a-5p, hsa-miR-329-3p, hsa-miR-656-3p, hsa-miR-3124-3p, hsa-miR-9500, hsa-miR-519a-3p, hsa-miR-6077, hsa-miR-451b,
hsa-miR-942-3p, hsa-miR-106b-5p, hsa-miR-6857-5p, hsa-miR-22-5p, hsa-miR-1252-3p, hsa-miR-92a-3p, hsa-miR-147a, hsa-miR-519b-3p, hsa-miR-6793-5p, hsa-miR-383-5p, hsa-miR-30b-3p, hsa-miR-3924, hsa-miR-6873-5p, hsa-miR-330-3p, hsa-miR-129-1-3p, hsa-miR-431-5p, hsa-miR-208b-5p, hsa-miR-660-3p, hsa-miR-3185, hsa-miR-203a-3p, hsa-miR-1-5p, hsa-miR-4483, hsa-miR-6780a-5p, hsa-miR-302b-5p, hsa-miR-765,
hsa-miR-6780a-3p, hsa-miR-1293, hsa-miR-5692c, hsa-miR-3129-3p, hsa-miR-4471, hsa-miR-129-2-3p, hsa-miR-520c-3p, hsa-miR-1228-3p, hsa-miR-3148, hsa-miR-6745, hsa-miR-4736, hsa-miR-95-5p, hsa-miR-331-3p, hsa-miR-148b-3p, hsa-miR-520h, hsa-miR-6801-3p, hsa-miR-499b-5p, hsa-miR-16-5p, hsa-miR-15b-5p, hsa-miR-335-3p, hsa-miR-6766-5p, hsa-miR-3689a-3p, hsa-miR-6883-5p, hsa-miR-3689b-3p, hsa-miR-93-5p,
hsa-miR-29a-3p, hsa-miR-324-5p, hsa-miR-6756-5p, hsa-miR-519d-3p, hsa-miR-4728-5p, hsa-miR-423-3p, hsa-miR-5692a, hsa-miR-6779-5p, hsa-miR-26a-5p, hsa-miR-598-5p, hsa-miR-548aj-5p, hsa-miR-5193, hsa-miR-548f-5p, hsa-miR-4529-5p, hsa-miR-6871-3p, hsa-miR-7705, hsa-miR-4789-5p, hsa-miR-4524a-3p, hsa-miR-1912-3p, hsa-miR-199a-3p, hsa-miR-6876-3p, hsa-miR-20a-3p, hsa-miR-541-3p, hsa-miR-504-5p, hsa-miR-4282,
hsa-miR-3662, hsa-miR-409-3p, hsa-miR-520d-3p, hsa-miR-199a-5p, hsa-miR-302a-3p, hsa-miR-4524b-5p, hsa-miR-1277-5p, hsa-miR-8059, hsa-miR-507, hsa-miR-6875-5p, hsa-miR-548x-5p, hsa-miR-372-3p, hsa-miR-134-5p, hsa-miR-6799-5p, hsa-miR-588, hsa-miR-6134, hsa-miR-497-5p, hsa-miR-5694, hsa-miR-1251-5p, hsa-miR-206, hsa-miR-6881-3p, hsa-miR-4450, hsa-miR-4307, hsa-miR-1238-3p, hsa-miR-3134,
hsa-miR-448, hsa-miR-3666, hsa-miR-7106-5p, hsa-miR-4499, hsa-miR-200c-3p, hsa-miR-624-3p, hsa-miR-3646, hsa-miR-15a-5p, hsa-miR-3529-5p, hsa-miR-21-5p, hsa-miR-520a-3p, hsa-miR-125a-3p, hsa-miR-3126-5p, hsa-miR-4789-3p, hsa-miR-192-5p, hsa-miR-651-3p, hsa-miR-8055, hsa-miR-450b-5p, hsa-miR-3680-3p, hsa-miR-3714, hsa-miR-20a-5p, hsa-miR-6838-5p, hsa-miR-548g-5p, hsa-miR-1-3p, hsa-miR-338-3p,
hsa-miR-1246, hsa-miR-4295, hsa-miR-5691, hsa-miR-4264, hsa-miR-141-5p, hsa-miR-503-5p, hsa-miR-374a-5p, hsa-miR-7-1-3p, hsa-miR-6814-5p, hsa-miR-4713-5p, hsa-miR-567, hsa-miR-299-3p, hsa-miR-133a-3p, hsa-miR-548e-5p, hsa-miR-2116-5p, hsa-miR-150-5p, hsa-miR-96-5p, hsa-miR-19a-3p, hsa-miR-186-5p, hsa-miR-603, hsa-miR-29c-3p, hsa-miR-491-5p, hsa-miR-1197, hsa-miR-4701-5p, hsa-miR-152-3p,
hsa-miR-424-5p, hsa-miR-4724-5p, hsa-miR-605-5p, hsa-miR-5583-5p, hsa-miR-4779, hsa-miR-6773-3p, hsa-miR-128-3p, hsa-miR-6893-3p, hsa-miR-548an, hsa-miR-5688, hsa-miR-3187-3p, hsa-miR-126-5p, hsa-miR-149-3p, hsa-miR-129-5p, hsa-miR-7111-3p, hsa-miR-4435, hsa-miR-6769b-5p, hsa-miR-200b-3p, hsa-miR-6759-5p, hsa-miR-4304, hsa-miR-320a-3p, hsa-miR-4451, hsa-miR-548s, hsa-miR-6810-3p, hsa-miR-375-3p,
hsa-miR-185-5p, hsa-miR-4668-3p, hsa-miR-520g-3p, hsa-miR-4797-3p, hsa-miR-302d-5p, hsa-miR-20b-5p, hsa-miR-7-2-3p, hsa-miR-6769a-5p, hsa-miR-190a-3p, hsa-miR-16-1-3p, hsa-miR-4735-5p, hsa-miR-557, hsa-miR-6864-3p, hsa-miR-6805-3p, hsa-miR-218-5p, hsa-miR-670-5p, hsa-miR-3941, hsa-miR-9-5p, hsa-miR-5682, hsa-miR-1249-5p, hsa-miR-101-3p, hsa-miR-19b-3p, hsa-miR-3672, hsa-miR-379-5p, hsa-miR-302d-3p,
hsa-miR-532-3p, hsa-miR-373-3p, hsa-miR-363-5p, hsa-miR-526b-3p, hsa-miR-130a-3p, hsa-miR-1233-5p, hsa-miR-6870-3p, hsa-miR-4255, hsa-miR-335-5p, hsa-miR-34b-3p, hsa-miR-106a-5p
